Organism: Homo sapiens
Source: Harmonizome dataset MW Enzyme Metabolite Associations
Set type: metabolite
Association: protein-metabolite associations from low-throughput or high-throughput metabolomics studies
Measurement: association by data aggregation

Genes (17):
AKR1A1, GUSB, MIOX, UGT1A10, UGT1A4, UGT1A6, UGT1A7, UGT1A8, UGT1A9, UGT2A1, UGT2A2, UGT2B10, UGT2B15, UGT2B17, UGT2B28, UGT2B4, UGT2B7

Gene set: Glucuronic acid
Link: https://www.kegg.jp/entry/C00191
